WP571 FAS pathway and Stress induction of HSP regulation
Mus musculus, miEAA, miRWalk Pathways mature

microRNAs (43):
mmu-miR-155-5p mmu-miR-210-3p mmu-miR-335-5p mmu-miR-19b-3p mmu-miR-92a-3p mmu-miR-136-5p mmu-miR-23b-3p mmu-miR-7b-5p mmu-mir-483 mmu-miR-340-5p mmu-miR-223-3p mmu-miR-34b-5p mmu-miR-181a-1-3p mmu-miR-21a-5p mmu-miR-24-3p mmu-miR-758-3p mmu-miR-297a-5p mmu-miR-362-5p mmu-miR-34a-5p mmu-miR-23a-3p mmu-miR-425-5p mmu-miR-133a-3p mmu-miR-26a-5p mmu-miR-15a-5p mmu-miR-181a-5p
mmu-miR-16-5p mmu-miR-122-5p mmu-miR-125b-5p mmu-miR-181b-5p mmu-miR-146a-5p mmu-miR-351-5p mmu-miR-449a-5p mmu-miR-503-5p mmu-miR-17-5p mmu-miR-34c-5p mmu-miR-301b-3p mmu-miR-195a-5p mmu-miR-324-3p mmu-miR-124-3p mmu-miR-298-5p mmu-miR-497a-5p mmu-miR-30e-5p mmu-miR-134-5p
